HOXA11 (homeobox A11)
Homo sapiens, ChEA3 tissue library, breast

Content: genes co-expressed with the factor in samples of this tissue

Co-expressed genes (300):
HOXA13, RP11-388G3.1, RP4-633H17.2, IGHV1-12, MESTP2, OR51M1, POTEA, IGHV1OR16-3, GPR156, NCAPD2P1, MKNK2P1, IGKV2-23, B3GNT2P1, SPA17P1, RPS26P35, RP11-956A19.1, OR3D1P, PABPC1P13, RP11-635O16.1, ENPP7P14, KRTAP2-5P, RP1-281E18.1, RP11-468N14.5, CHEK2P5, RPS21P8,
REXO1L4P, FAM90A7, RP11-266I3.8, IGLV7-35, CFL1P2, RP11-466F5.4, GU182357.6, IGKV2D-23, MED28P5, TUBB4BP4, AC009237.5, RP11-170L3.5, RP11-324J13.1, HSPE1P19, FAM90A21P, RPP40P1, RP11-56P9.5, CTD-2553L13.7, RP11-502M1.1, RP11-399L7.3, RP11-776A13.4, RP5-945F2.1, RPS5P7, CTD-2302A16.2, NPS,
PYDC2, RPS27P12, OR51G1, TAAR9, CPLX3, OR4A5, SETD6P1, YR211F11.2, MAP1LC3P, AC152010.1, OR9S24P, CXorf65, RD3, RP11-32P22.1, RP11-1217F2.19, EFCAB8, RP11-1053O12.1, RP4-591B8.3, CCNYL3, RPL7L1P12, RP11-113C12.2, PCDH8P1, RP11-96J19.1, RNF5P1, RP11-293G6__B.8,
GM2AP1, RP11-72M10.7, IGKV1D-22, RP11-210H10__A.1, RP1-241P17.7, AL590762.11, CCDC102A, BOD1L2, GFRA2, RP11-365H23.1, CTSLP1, PABPC1P12, KIR2DS5, SMARCE1P4, CDH22, OR5M5P, RP11-472G23.3, RP11-1007J8.1, TMEM100, RP11-216P16.7, IL2RG, HMGB3P14, GLULP3, KB-288A10.17, MEMO1P4,
OR12D3, RP11-15E1.6, RPL36AP35, KRTAP13-4, AC006987.5, IGKV1-22, CTD-2272G21.2, CYP46A4P, RP11-738O11.13, RP11-1217F2.22, RP11-707M1.7, EFHB, CCDC28A-AS1, AC007312.3, RP11-754I20.1, BNIP3P36, HMGN2P39, OSBPL9P1, SEMA6D, DRD5P2, SFTPC, RP11-361A21.3, AP000351.3, RP11-107C10.1, TFPT,
RP11-94P14.1, OR8U3, CELA2B, DEFB113, ZNF45, KCNT1, RPA2P3, OR5AM1P, RP11-496I2.4, RPSAP10, TEX36, IMPDH1P6, AC004754.3, METTL15P3, EGLN3P1, ARL2BPP6, RP11-158D2.1, GPRASP3P1, AC090774.2, SLC25A6, NKX6-2, PDLIM1P2, MTCO3P10, RP11-1109M24.12, RP11-735A19.3,
YBX2P1, AC004987.9, SLC10A6, RP4-785G19.2, RP4-777G9.1, RP11-197O8.1, MTND5P6, OR4K6P, EIF2S2P2, RP5-1050K3.3, CNN2P3, RP11-30P6.1, RPL35AP21, SPTLC1P4, EGLN2, AC002429.5, MTND4LP7, FUT7, RP11-468N14.1, TRAPPC2B, KRT18P64, PDLIM1P3, LRIT1, RP11-511I11.2, RP11-152F13.10,
RP11-626K17.5, MARCHF3, RP11-5P18.10, CFAP77, BRD7P4, RP11-81A1.8, MTND4P4, SYN1, XTBD1P1, AKAP8P1, RP11-44F14.4, CNN2P2, UBL4B, AC128677.3, RP11-392A14.9, HS3ST5, RP11-493E3.1, RP11-79C23.1, TRGVB, RP11-1217F2.21, OR7E62P, RPS4XP12, KIR2DS1, COLEC11, AC002366.3,
RP11-310H4.6, TYRO3P, OSTCP5, NPIPB1P, LHCGR, SH2B1, AL590763.16, RPL7L1P9, AC006987.6, RP11-157L3.11, CDX4, RP11-466F5.3, CASQ1, BORCS8P1, IFNA21, LINC00328-2P, PCARE, SMARCE1P3, RP11-989E6.11, AP1S2P1, DTX2P1, WDR75, NR4A3, AC004022.8, OR2T11,
PABPC1P8, ESRRA, SYT7, TRMT112P3, SPMIP7, RP11-479A21.1, MTCYBP29, RP11-548K12.10, RP11-501C14.9, MT1HL1, FOXO4, TSPYL6, PIK3C2B, FAM90A10, AC125634.1, KLF2P2, RP11-644F5.12, RAP1GAP, ADAM21P1, RP11-568G11.4, ALOX12P2, MTATP6P19, RP11-29O6.2, FAM151B, CFL1P3,
ZP3RP, OR7E122P, KARS1P2, TRPV3, TBX21, IGLVIVOR22-1, RP11-548K12.3, MTCYBP32, NUDT1, RPL10AP5, FOLH1B, RP11-366M4.14, TYW1, RP11-192C21.3, SBDS, SLC23A2, OFD1P17, RP11-707O23.5, WBP11P1, GOLGA2P3Y, RPL21P108, PGAP4, NDUFS5P2, KNOP1P5, GRIA3,
BAZ2A, RP5-1173I20.1, AL121578.7, VN1R17P, RP11-272P10.3, MRPL22, KLHL26, RP11-582E3.4, CYP2T3P, AC073869.2, CEACAM22P, GXYLT1P3, RP13-36G14.3, AF186192.5, RGSL1, RP11-822E23.6, OR5AP1P, OR4E2, RP11-287F9.1, GALNTL6, SNX18P26, ZNF709, RP11-6C10.1, RP3-509I19.6, FUT8
